microRNA set: myofibroblast differentiation (GO:0036446)
Species: Rattus norvegicus
Database: miEAA, GO Annotations indirect mature

microRNAs (8):
- rno-miR-141-3p
- rno-miR-192-5p
- rno-miR-200a-3p
- rno-miR-200b-3p
- rno-miR-200c-3p
- rno-miR-215
- rno-miR-429
- rno-miR-9a-5p
